# regulation of granulosa cell apoptotic process

Organism: Mus musculus
Source: Gene Ontology annotations
Aspect: biological process
Evidence codes: IEA electronic annotation; ISO sequence orthology; ISS sequence or structural similarity

Any process that modulates the frequency, rate or extent of granulosa cell apoptotic process.

Genes annotated directly (1):
- Bok (BCL2-related ovarian killer): involved in, ISS; IEA; ISO

Further genes annotated to more specific terms (2):
Bad, Pgr

Identifier: GO:1904708
Synonyms: regulation of granulosa cell of ovary apoptotic process
Parent terms: is a regulation of epithelial cell apoptotic process
Regulates: regulates granulosa cell apoptotic process
Child terms with annotated genes: negative regulation of granulosa cell apoptotic process (1); positive regulation of granulosa cell apoptotic process (1)
